# N-(long-chain-acyl)ethanolamine deacylase activity

Organism: Xenopus tropicalis
Source: Gene Ontology annotations
Aspect: molecular function
Evidence codes: IEA electronic annotation

Catalysis of the reaction: H2O + N-(long-chain-acyl)ethanolamine = ethanolamine + a fatty acid.

Genes annotated directly (1):
- naaa (N-acylethanolamine acid amidase): enables, IEA

Identifier: GO:0047412
Synonyms: acylethanolamine amidase activity; N-(long-chain-acyl)ethanolamine amidohydrolase activity; N-acylethanolamine amidohydrolase activity
Parent terms: is a hydrolase activity, acting on carbon-nitrogen (but not peptide) bonds, in linear amides
